# Alagille syndrome due to a NOTCH2 point mutation

Organism: Homo sapiens
Source: Orphanet rare diseases and associated genes

Associated genes (1):
- NOTCH2 (notch receptor 2): disease-causing germline mutation(s), PMID:21934706

Identifier: ORPHA:261629
Parent terms: is a Alagille syndrome
